# myofibrillar myopathy 10

Organism: Rattus norvegicus
Source: Rat Genome Database disease ontology annotations
Evidence codes: ISO sequence orthology

A myofibrillar myopathy characterized by onset of muscle pain, cramping, and exercise fatigue in the first or second decades of life that has material basis in homozygous or compound heterozygous mutation in the SVIL gene on chromosome 10p11.23.

Genes annotated directly (1):
- Svil (supervillin): ISO from OMIM; ISO from ClinVar PMID:25741868

Identifier: DOID:0112108
Synonyms: MFM10; SVIL-RELATED CONDITION
Parent terms: is a autosomal recessive disease; is a myofibrillar myopathy
